Phenotype: Atypical behavior (part 1 of 2)
Species: Homo sapiens
Database: Human Phenotype Ontology gene annotations
Description: Atypical behavior is an abnormality in a person's actions that can be controlled or modulated by the will of the individual. While abnormal behaviors can be difficult to control, they are distinct from other abnormal actions that cannot be affected by the individual's will.
Identifier: HP:0000708
Synonyms: Behavioral abnormality; Behavioral changes; Behavioral disorders; Behavioral disturbances; Behavioral problems; Behavioral symptoms
Parent terms: is a Abnormality of mental function
Child terms with annotated genes: Pseudobulbar affect (3); Abnormal sexual behavior (48); Abnormal social behavior (194); Diagnostic behavioral phenotype (749); Impairment in personality functioning (254); Impaired executive functioning (16); Non-epileptic seizure (1); Excessive shyness (12); Abnormal relationship (18); Reduced impulse control (2); Sensory behavioral abnormality (370); Abnormal play (4); Recurrent maladaptive behavior (1058); Abnormal demeanor (47); Echophenomenon (317)
Further genes annotated only to more specific terms: 1188

Genes with this phenotype in their diseases (487):
- AARS1: Non-specific early-onset epileptic encephalopathy (ORPHA:442835, occasional)
- AASS: Hyperlysinemia (ORPHA:2203, frequent)
- ABCD1: Adrenomyeloneuropathy (ORPHA:139399, occasional); X-linked cerebral adrenoleukodystrophy (ORPHA:139396, frequent); adrenoleukodystrophy (OMIM:300100)
- ACADS: Short chain acyl-CoA dehydrogenase deficiency (ORPHA:26792, occasional)
- ACSF3: Combined malonic and methylmalonic acidemia (ORPHA:289504, occasional)
- ACTL6B: Non-specific early-onset epileptic encephalopathy (ORPHA:442835, occasional)
- ADA2 (adenosine deaminase 2): Sneddon syndrome (ORPHA:820, very frequent)
- AFG3L2 (AFG3 like matrix AAA peptidase subunit 2): Spinocerebellar ataxia type 28 (ORPHA:101109, very rare)
- AGA: Aspartylglucosaminuria (ORPHA:93, occasional)
- AHCY: S-adenosylhomocysteine hydrolase deficiency (ORPHA:88618, frequent)
- ALDH4A1: Hyperprolinemia type 2 (ORPHA:79101, very frequent)
- ALDH5A1: succinic semialdehyde dehydrogenase deficiency (OMIM:271980, 28/62); Succinic semialdehyde dehydrogenase deficiency (ORPHA:22, frequent)
- ALK: Large/giant congenital melanocytic nevus (ORPHA:626, occasional)
- ALS2 (alsin Rho guanine nucleotide exchange factor ALS2): Juvenile amyotrophic lateral sclerosis (ORPHA:300605, occasional)
- ANG: Amyotrophic lateral sclerosis (ORPHA:803, frequent)
- ANXA11: Amyotrophic lateral sclerosis (ORPHA:803, frequent)
- AP3B2: Non-specific early-onset epileptic encephalopathy (ORPHA:442835, occasional)
- APC2: Sotos syndrome (ORPHA:821, frequent)
- APP: ABeta amyloidosis, Arctic type (ORPHA:324723, very frequent); ABetaL34V amyloidosis (ORPHA:324703, frequent); ABeta amyloidosis, Iowa type (ORPHA:324708, very frequent); 1 more
- AQP4 (aquaporin 4): Megalencephalic leukoencephalopathy with subcortical cysts (ORPHA:2478, frequent)
- ARG1: Argininemia (ORPHA:90, very frequent)
- ARID1A: Coffin-Siris syndrome (ORPHA:1465, frequent)
- ARID1B: Coffin-Siris syndrome (ORPHA:1465, frequent)
- ARID2: Coffin-Siris syndrome 6 (OMIM:617808, 1/2); Coffin-Siris syndrome (ORPHA:1465, frequent)
- ARL6 (ARF like GTPase 6): Bardet-Biedl syndrome (ORPHA:110, frequent)
- ARVCF: 22q11.2 deletion syndrome (ORPHA:567, occasional)
- ARX: Partington syndrome (OMIM:309510, 8/28)
- ASAH1 (N-acylsphingosine amidohydrolase 1): Spinal muscular atrophy-progressive myoclonic epilepsy syndrome (ORPHA:2590, frequent); Farber disease (ORPHA:333, frequent)
- ATM: Familial colorectal cancer Type X (ORPHA:440437, frequent)
- ATP10A: Angelman syndrome due to imprinting defect in 15q11-q13 (ORPHA:411515, occasional)
- ATP13A2: Juvenile amyotrophic lateral sclerosis (ORPHA:300605, occasional)
- ATP1A2: Non-specific early-onset epileptic encephalopathy (ORPHA:442835, occasional); Alternating hemiplegia of childhood (ORPHA:2131, frequent)
- ATP1A3: Non-specific early-onset epileptic encephalopathy (ORPHA:442835, occasional); Alternating hemiplegia of childhood (ORPHA:2131, frequent)
- ATP6V1A: Non-specific early-onset epileptic encephalopathy (ORPHA:442835, occasional)
- ATP7A: Menkes disease (ORPHA:565, frequent)
- ATRX: X-linked alpha-thalassemia-intellectual disability syndrome (ORPHA:847, very frequent); Cushing disease (ORPHA:96253, frequent)
- ATXN2: Amyotrophic lateral sclerosis (ORPHA:803, frequent)
- BBIP1: Bardet-Biedl syndrome (ORPHA:110, frequent)
- BBS1 (Bardet-Biedl syndrome 1): Bardet-Biedl syndrome (ORPHA:110, frequent)
- BBS10: Bardet-Biedl syndrome (ORPHA:110, frequent)
- BBS12: Bardet-Biedl syndrome (ORPHA:110, frequent)
- BBS2 (Bardet-Biedl syndrome 2): Bardet-Biedl syndrome (ORPHA:110, frequent)
- BBS4: Bardet-Biedl syndrome (ORPHA:110, frequent)
- BBS5: Bardet-Biedl syndrome (ORPHA:110, frequent)
- BBS7: Bardet-Biedl syndrome (ORPHA:110, frequent)
- BBS9: Bardet-Biedl syndrome (ORPHA:110, frequent)
- BICRA: Coffin-Siris syndrome 12 (OMIM:619325, 5/12)
- BLTP1 (bridge-like lipid transfer protein family member 1): Alkuraya-Kucinskas syndrome (OMIM:617822)
- BMPR1A: Familial colorectal cancer Type X (ORPHA:440437, frequent)
- BPTF: 17q24.2 microdeletion syndrome (ORPHA:529962, frequent)
- BRAF: Craniopharyngioma (ORPHA:54595, very rare); Cushing disease (ORPHA:96253, frequent); Large/giant congenital melanocytic nevus (ORPHA:626, occasional)
- BRCA2: Familial colorectal cancer Type X (ORPHA:440437, frequent)
- C4A: Behçet disease (ORPHA:117, occasional)
- CABP4 (calcium binding protein 4): Sleep-related hypermotor epilepsy (ORPHA:98784, very rare)
- CACNA1A: Familial paroxysmal ataxia (ORPHA:97, occasional); Lennox-Gastaut syndrome (ORPHA:2382, frequent); Non-specific early-onset epileptic encephalopathy (ORPHA:442835, occasional); 1 more
- CACNA1B: Non-specific early-onset epileptic encephalopathy (ORPHA:442835, occasional)
- CACNA2D1: Non-specific early-onset epileptic encephalopathy (ORPHA:442835, occasional)
- CASR: Autosomal dominant hypocalcemia (ORPHA:428, very frequent)
- CASZ1: 1p36 deletion syndrome (ORPHA:1606, frequent)
- CBS (cystathionine beta-synthase): Homocystinuria due to cystathionine beta-synthase deficiency (ORPHA:394, occasional); classic homocystinuria (OMIM:236200)
- CC2D2A: Joubert syndrome with oculorenal defect (ORPHA:2318, frequent)
- CCNF: Amyotrophic lateral sclerosis (ORPHA:803, frequent); frontotemporal dementia and/or amyotrophic lateral sclerosis 5 (OMIM:619141)
- CCR1 (C-C motif chemokine receptor 1): Behçet disease (ORPHA:117, occasional)
- CDC42: Takenouchi-Kosaki syndrome (OMIM:616737)
- CDH23: Cushing disease (ORPHA:96253, frequent)
- CDK19: Non-specific early-onset epileptic encephalopathy (ORPHA:442835, occasional)
- CDON: Midline interhemispheric variant of holoprosencephaly (ORPHA:93926, frequent); Lobar holoprosencephaly (ORPHA:93924, frequent); Alobar holoprosencephaly (ORPHA:93925, frequent); 1 more
- CELF2: Non-specific early-onset epileptic encephalopathy (ORPHA:442835, occasional)
- CEP19: Bardet-Biedl syndrome (ORPHA:110, frequent)
- CEP290: Bardet-Biedl syndrome (ORPHA:110, frequent); Joubert syndrome with oculorenal defect (ORPHA:2318, frequent)
- CFAP410: Amyotrophic lateral sclerosis (ORPHA:803, frequent)
- CFAP418: Bardet-Biedl syndrome (ORPHA:110, frequent)
- CHCHD10: Frontotemporal dementia with motor neuron disease (ORPHA:275872, frequent); Amyotrophic lateral sclerosis (ORPHA:803, frequent)
- CHD2: Lennox-Gastaut syndrome (ORPHA:2382, frequent)
- CHEK2: Familial colorectal cancer Type X (ORPHA:440437, frequent)
- CHMP2B: Amyotrophic lateral sclerosis (ORPHA:803, frequent); Progressive non-fluent aphasia (ORPHA:100070, occasional); Behavioral variant of frontotemporal dementia (ORPHA:275864, very frequent)
- CHRNA2: autosomal dominant nocturnal frontal lobe epilepsy 4 (OMIM:610353); Sleep-related hypermotor epilepsy (ORPHA:98784, very rare)
- CHRNA4: Sleep-related hypermotor epilepsy (ORPHA:98784, very rare)
- CHRNA7: chromosome 15q13.3 microdeletion syndrome (OMIM:612001, 10/19)
- CHRNB2: Sleep-related hypermotor epilepsy (ORPHA:98784, very rare)
- CISD2: Wolfram syndrome (ORPHA:3463, occasional)
- CLCN4: intellectual disability, X-linked 49 (OMIM:300114, occasional); CLCN4-related X-linked intellectual disability syndrome (ORPHA:485350, frequent)
- CLN8: Northern epilepsy (ORPHA:1947, occasional)
- CLTC (clathrin heavy chain): Non-specific early-onset epileptic encephalopathy (ORPHA:442835, occasional)
- CNKSR2: Non-specific early-onset epileptic encephalopathy (ORPHA:442835, occasional)
- CNTNAP2: CNTNAP2-related developmental and epileptic encephalopathy (ORPHA:163681, occasional)
- COL1A1: Caffey disease (ORPHA:1310, frequent)
- COMT: 22q11.2 deletion syndrome (ORPHA:567, occasional)
- CPT1A: Carnitine palmitoyl transferase 1A deficiency (ORPHA:156, very frequent)
- CREBBP: Rubinstein-Taybi syndrome due to 16p13.3 microdeletion (ORPHA:353281, frequent); Rubinstein-Taybi syndrome due to CREBBP mutations (ORPHA:353277, frequent)
- CRH: Sleep-related hypermotor epilepsy (ORPHA:98784, very rare)
- CRIPTO: Midline interhemispheric variant of holoprosencephaly (ORPHA:93926, frequent); Lobar holoprosencephaly (ORPHA:93924, frequent); Alobar holoprosencephaly (ORPHA:93925, frequent); 1 more
- CSF1R: leukoencephalopathy, diffuse hereditary, with spheroids 1 (OMIM:221820)
- CST3 (cystatin C): autosomal dominant adult-onset leukodystrophy without amyloid angiopathy (OMIM:621214, 4/15)
- CTCF (CCCTC-binding factor): CTCF-related neurodevelopmental disorder (ORPHA:363611, frequent)
- CTNNB1 (catenin beta 1): Craniopharyngioma (ORPHA:54595, very rare); Intellectual disability-eye abnormalities-microcephaly-peripheral spasticity syndrome (ORPHA:404473, frequent)
- CUX2 (cut like homeobox 2): Lennox-Gastaut syndrome (ORPHA:2382, frequent)
- CYFIP2: Non-specific early-onset epileptic encephalopathy (ORPHA:442835, occasional)
- CYLD: frontotemporal dementia and/or amyotrophic lateral sclerosis 8 (OMIM:619132)
- CYP27A1: Cerebrotendinous xanthomatosis (ORPHA:909, frequent)
- DALRD3: Non-specific early-onset epileptic encephalopathy (ORPHA:442835, occasional)
- DAO: Amyotrophic lateral sclerosis (ORPHA:803, frequent)
- DCTN1 (dynactin subunit 1): Amyotrophic lateral sclerosis (ORPHA:803, frequent)
- DCX: Lissencephaly type 1 due to doublecortin gene mutation (ORPHA:2148, very frequent)
- DDC: Aromatic L-amino acid decarboxylase deficiency (ORPHA:35708, frequent)
- DDX3X: intellectual disability, X-linked 102 (OMIM:300958, 1/5)
- DEPDC5: Familial focal epilepsy with variable foci (ORPHA:98820, occasional); Non-specific early-onset epileptic encephalopathy (ORPHA:442835, occasional); Sleep-related hypermotor epilepsy (ORPHA:98784, very rare)
- DHDDS: Non-specific early-onset epileptic encephalopathy (ORPHA:442835, occasional)
- DIP2B: intellectual developmental disorder, FRA12A type (OMIM:136630, 1/8)
- DISP1: Midline interhemispheric variant of holoprosencephaly (ORPHA:93926, frequent); Lobar holoprosencephaly (ORPHA:93924, frequent); Alobar holoprosencephaly (ORPHA:93925, frequent); 1 more
- DLAT: Pyruvate dehydrogenase E2 deficiency (ORPHA:79244, frequent)
- DLD: Pyruvate dehydrogenase E3 deficiency (ORPHA:2394, occasional)
- DLL1: Midline interhemispheric variant of holoprosencephaly (ORPHA:93926, frequent); Lobar holoprosencephaly (ORPHA:93924, frequent); Alobar holoprosencephaly (ORPHA:93925, frequent); 1 more
- DNAJC21: Shwachman-Diamond syndrome (ORPHA:811, frequent)
- DNM1: Lennox-Gastaut syndrome (ORPHA:2382, frequent); Non-specific early-onset epileptic encephalopathy (ORPHA:442835, occasional)
- DNMT3A: Tatton-Brown-Rahman syndrome (ORPHA:404443, frequent)
- DPF2: Coffin-Siris syndrome (ORPHA:1465, frequent)
- DPYD: 1p21.3 microdeletion syndrome (ORPHA:293948, frequent)
- DYRK1A (dual specificity tyrosine phosphorylation regulated kinase 1A): Intellectual disability syndrome due to a DYRK1A point mutation (ORPHA:464311, very frequent)
- EBF3: Distal deletion 10q syndrome (ORPHA:96148, frequent)
- EEF1A2: Non-specific early-onset epileptic encephalopathy (ORPHA:442835, occasional)
- EFL1: Shwachman-Diamond syndrome (ORPHA:811, frequent)
- EHMT1: Kleefstra syndrome due to a point mutation (ORPHA:261652, frequent); Kleefstra syndrome due to 9q34 microdeletion (ORPHA:96147, occasional)
- ELN (elastin): Williams-Beuren syndrome (OMIM:194050, frequent)
- ELOVL5: Spinocerebellar ataxia type 38 (ORPHA:423296, very rare)
- ELP1: Familial dysautonomia (ORPHA:1764, frequent)
- EML1 (EMAP like 1): band heterotopia of brain (OMIM:600348)
- EP300: Rubinstein-Taybi syndrome due to EP300 haploinsufficiency (ORPHA:353284, frequent)
- EPB41L1: intellectual disability, autosomal dominant 11 (OMIM:614257, 5/10)
- EPCAM: Lynch syndrome (ORPHA:144, frequent)
- ERAP1: Behçet disease (ORPHA:117, occasional)
- ERBB4: Amyotrophic lateral sclerosis (ORPHA:803, frequent)
- ERLIN1: Juvenile amyotrophic lateral sclerosis (ORPHA:300605, occasional)
- EZH2: Weaver syndrome (OMIM:277590)
- FAS: Behçet disease (ORPHA:117, occasional)
- FBXO28: Non-specific early-onset epileptic encephalopathy (ORPHA:442835, occasional)
- FGD1: Aarskog-Scott syndrome (ORPHA:915, occasional)
- FGF12: Non-specific early-onset epileptic encephalopathy (ORPHA:442835, occasional)
- FGF8: Midline interhemispheric variant of holoprosencephaly (ORPHA:93926, frequent); Lobar holoprosencephaly (ORPHA:93924, frequent); Alobar holoprosencephaly (ORPHA:93925, frequent); 1 more
- FGFR1: Encephalocraniocutaneous lipomatosis (ORPHA:2396, frequent); Lobar holoprosencephaly (ORPHA:93924, frequent); Semilobar holoprosencephaly (ORPHA:220386, frequent)
- FIG4: Amyotrophic lateral sclerosis (ORPHA:803, frequent); Bilateral parasagittal parieto-occipital polymicrogyria (ORPHA:208441, frequent)
- FLT4: Milroy disease (ORPHA:79452, occasional)
- FOXG1 (forkhead box G1): Non-specific early-onset epileptic encephalopathy (ORPHA:442835, occasional)
- FOXH1: Midline interhemispheric variant of holoprosencephaly (ORPHA:93926, frequent); Lobar holoprosencephaly (ORPHA:93924, frequent); Alobar holoprosencephaly (ORPHA:93925, frequent); 1 more
- FOXP1: FOXP1 Syndrome (ORPHA:391372, frequent)
- FRA16E: chromosome 16p12.1 deletion syndrome (OMIM:136570, 9/16)
- FUS: Frontotemporal dementia with motor neuron disease (ORPHA:275872, frequent); Juvenile amyotrophic lateral sclerosis (ORPHA:300605, occasional); Amyotrophic lateral sclerosis (ORPHA:803, frequent)
- FZR1: Non-specific early-onset epileptic encephalopathy (ORPHA:442835, occasional)
- GABBR2: Non-specific early-onset epileptic encephalopathy (ORPHA:442835, occasional)
- GABRA2: Non-specific early-onset epileptic encephalopathy (ORPHA:442835, occasional)
- GABRA5: Non-specific early-onset epileptic encephalopathy (ORPHA:442835, occasional)
- GABRB2 (gamma-aminobutyric acid type A receptor subunit beta2): Non-specific early-onset epileptic encephalopathy (ORPHA:442835, occasional)
- GABRB3: Lennox-Gastaut syndrome (ORPHA:2382, frequent)
- GABRD: 1p36 deletion syndrome (ORPHA:1606, frequent)
- GABRG2: Non-specific early-onset epileptic encephalopathy (ORPHA:442835, occasional)
- GALC: Late-infantile/juvenile Krabbe disease (ORPHA:206443, frequent)
- GAMT: Guanidinoacetate methyltransferase deficiency (ORPHA:382, frequent)
- GAS1: Midline interhemispheric variant of holoprosencephaly (ORPHA:93926, frequent); Lobar holoprosencephaly (ORPHA:93924, frequent); Alobar holoprosencephaly (ORPHA:93925, frequent); 1 more
- GATA4: 8p23.1 microdeletion syndrome (ORPHA:251071, frequent)
- GATM: L-Arginine:glycine amidinotransferase deficiency (ORPHA:35704, occasional)
- GBE1: Adult polyglucosan body disease (ORPHA:206583, frequent)
- GJA5: chromosome 1q21.1 deletion syndrome (OMIM:612474, 1/21)
- GJA8: chromosome 1q21.1 deletion syndrome (OMIM:612474, 1/21)
- GLA: Fabry disease (ORPHA:324, frequent)
- GLE1 (GLE1 RNA export mediator): Amyotrophic lateral sclerosis (ORPHA:803, frequent)
- GLI2: Midline interhemispheric variant of holoprosencephaly (ORPHA:93926, frequent); Lobar holoprosencephaly (ORPHA:93924, frequent); Alobar holoprosencephaly (ORPHA:93925, frequent); 1 more
- GLT8D1: Amyotrophic lateral sclerosis (ORPHA:803, frequent)
- GNA11: Autosomal dominant hypocalcemia (ORPHA:428, very frequent)
- GNAQ: Sturge-Weber syndrome (ORPHA:3205, frequent)
- GNB1: intellectual developmental disorder, autosomal dominant 42 (OMIM:616973, 4/13)
- GNE (glucosamine (UDP-N-acetyl)-2-epimerase/N-acetylmannosamine kinase): Juvenile amyotrophic lateral sclerosis (ORPHA:300605, occasional)
- GP1BB: 22q11.2 deletion syndrome (ORPHA:567, occasional)
- GPC4: Keipert syndrome (ORPHA:2662, occasional)
- GPRC5B (G protein-coupled receptor class C group 5 member B): Megalencephalic leukoencephalopathy with subcortical cysts (ORPHA:2478, frequent)
- GRIA3: X-linked intellectual disability due to GRIA3 mutations (ORPHA:364028, frequent)
- GRIN1: Bilateral generalized polymicrogyria (ORPHA:208447, frequent)
- GRIN2A: Early-onset epileptic encephalopathy and intellectual disability due to GRIN2A mutation (ORPHA:289266, frequent); Landau-Kleffner syndrome (ORPHA:98818, frequent)
- GRIN2B: intellectual developmental disorder, autosomal dominant 6, with or without seizures (OMIM:613970, 6/6)
- GRIN2D: Non-specific early-onset epileptic encephalopathy (ORPHA:442835, occasional)
- GRN: Progressive non-fluent aphasia (ORPHA:100070, occasional); Behavioral variant of frontotemporal dementia (ORPHA:275864, very frequent)
- HAL: Histidinemia (ORPHA:2157, very rare)
- HCN1: Non-specific early-onset epileptic encephalopathy (ORPHA:442835, occasional)
- HCRT: Narcolepsy type 2 (ORPHA:83465, occasional)
- HDAC4: 2q37 microdeletion syndrome (ORPHA:1001, frequent)
- HDAC8: Cornelia de Lange syndrome 5 (OMIM:300882)
- HEPACAM: Megalencephalic leukoencephalopathy with subcortical cysts (ORPHA:2478, frequent)
- HERC2: Prader-Willi syndrome (OMIM:176270, frequent)
- HIRA: 22q11.2 deletion syndrome (ORPHA:567, occasional)
- HLA-B: Behçet disease (ORPHA:117, occasional)
- HLA-DQB1: Narcolepsy type 2 (ORPHA:83465, occasional)
- HLA-DRB1: Narcolepsy type 2 (ORPHA:83465, occasional)
- HNRNPA1: Amyotrophic lateral sclerosis (ORPHA:803, frequent)
- HNRNPA2B1: inclusion body myopathy with early-onset Paget disease with or without frontotemporal dementia 2 (OMIM:615422, 1/5)
- HPRT1: Lesch-Nyhan syndrome (ORPHA:510, very frequent)
- HSD17B10: HSD10 disease, atypical type (ORPHA:85295, very frequent)
- HSPG2: 1p36 deletion syndrome (ORPHA:1606, frequent)
- HTRA1: Cerebral autosomal recessive arteriopathy-subcortical infarcts-leukoencephalopathy (ORPHA:199354, frequent)
- HTT: Juvenile Huntington disease (ORPHA:248111, frequent)
- IFNG (interferon gamma): Tuberous sclerosis complex (ORPHA:805, very frequent)
- IFNGR1: Behçet disease (ORPHA:117, occasional)
- IFT172: Bardet-Biedl syndrome (ORPHA:110, frequent)
- IFT27: Bardet-Biedl syndrome (ORPHA:110, frequent)
- IFT74: Bardet-Biedl syndrome (ORPHA:110, frequent)
- IGF1: Growth delay due to insulin-like growth factor type 1 deficiency (ORPHA:73272, very frequent)
- IL10: Behçet disease (ORPHA:117, occasional)
- IL12A: Behçet disease (ORPHA:117, occasional)
- IL12A-AS1: Behçet disease (ORPHA:117, occasional)
- IL23R: Behçet disease (ORPHA:117, occasional)
- IQSEC2: Severe intellectual disability-progressive postnatal microcephaly-midline stereotypic hand movements syndrome (ORPHA:397933, frequent)
- IRF6: Isolated cleft lip (ORPHA:199302, occasional)
- JMJD1C: 22q11.2 deletion syndrome (ORPHA:567, occasional)
- JPH3: Huntington disease-like 2 (ORPHA:98934, occasional)
- KCNA2: Non-specific early-onset epileptic encephalopathy (ORPHA:442835, occasional)
- KCNAB2: 1p36 deletion syndrome (ORPHA:1606, frequent)
- KCNB1: Non-specific early-onset epileptic encephalopathy (ORPHA:442835, occasional)
- KCNC2: Non-specific early-onset epileptic encephalopathy (ORPHA:442835, occasional)
- KCNH5: Non-specific early-onset epileptic encephalopathy (ORPHA:442835, occasional)
- KCNT1: autosomal dominant nocturnal frontal lobe epilepsy 5 (OMIM:615005, 10/15); Sleep-related hypermotor epilepsy (ORPHA:98784, very rare)
- KDM6A: Kabuki syndrome 2 (OMIM:300867)
- KIF15: 21q22.11q22.12 microdeletion syndrome (ORPHA:261323, frequent)
- KLF13: chromosome 15q13.3 microdeletion syndrome (OMIM:612001, 10/19)
- KLRC4: Behçet disease (ORPHA:117, occasional)
- KMT2A: Wiedemann-Steiner syndrome (ORPHA:319182, frequent)
- KMT2C: Kleefstra syndrome due to a point mutation (ORPHA:261652, frequent)
- KRAS: Lynch syndrome (ORPHA:144, frequent); Encephalocraniocutaneous lipomatosis (ORPHA:2396, frequent)
- KY: myofibrillar myopathy 7 (OMIM:617114, 1/2)
- L2HGDH: L-2-hydroxyglutaric aciduria (ORPHA:79314, frequent)
- LAMP2: Danon disease (ORPHA:34587, occasional)
- LGI1: Epilepsy with auditory features (ORPHA:101046, very rare)
- LHCGR: Familial peripheral male-limited precocious puberty (ORPHA:3000, occasional)
- LMNB1: Adult-onset autosomal dominant leukodystrophy (ORPHA:99027, very rare)
- LMX1B: 9q33.3q34.11 microdeletion syndrome (ORPHA:495818, frequent)
- LRP1: Atrophoderma vermiculata (ORPHA:79100, occasional)
- LRP12: Amyotrophic lateral sclerosis (ORPHA:803, frequent)
- LRRC7: autosomal dominant intellectual developmental disorder 77 (OMIM:621415, 1/1)
- LUZP1: 1p36 deletion syndrome (ORPHA:1606, frequent)
- LZTFL1: Bardet-Biedl syndrome (ORPHA:110, frequent)
- MAGEL2: Prader-Willi syndrome due to maternal uniparental disomy of chromosome 15 (ORPHA:98754, frequent); Prader-Willi syndrome (OMIM:176270, frequent); Prader-Willi syndrome due to paternal deletion of 15q11q13 type 2 (ORPHA:177904, frequent); 3 more
- MAN1B1: MAN1B1-CDG (ORPHA:397941, occasional)
- MAN2B1: Alpha-mannosidosis, infantile form (ORPHA:309282, occasional); Alpha-mannosidosis, adult form (ORPHA:309288, occasional)
- MAOA: Monoamine oxidase A deficiency (ORPHA:3057, very frequent)
- MAPK10 (mitogen-activated protein kinase 10): Lennox-Gastaut syndrome (ORPHA:2382, frequent)
- MAPT: Progressive non-fluent aphasia (ORPHA:100070, occasional); Behavioral variant of frontotemporal dementia (ORPHA:275864, very frequent)
- MATR3: Amyotrophic lateral sclerosis (ORPHA:803, frequent)
- MCOLN1: Mucolipidosis type IV (ORPHA:578, very frequent)
- MDGA2: Non-specific early-onset epileptic encephalopathy (ORPHA:442835, occasional)
- MED12: Lujan-Fryns syndrome (ORPHA:776, very frequent)
- MED13L: Developmental delay-facial dysmorphism syndrome due to MED13L deficiency (ORPHA:369891, frequent)
- MEFV: Behçet disease (ORPHA:117, occasional)
- MEN1: Insulinoma (ORPHA:97279, frequent)
- MICAL1: Epilepsy with auditory features (ORPHA:101046, very rare)
- MIR17HG: Feingold syndrome type 2 (ORPHA:391646, occasional)
